# N-Desmethyl Sildenafil

Organism: Homo sapiens
Source: Probes & Drugs

Targets (4):
- PDE1A (phosphodiesterase 1A): biochemical pActivity 6.41
- PDE5A (phosphodiesterase 5A): biochemical pActivity 8.24
- PDE1B (phosphodiesterase 1B): biochemical pActivity 6.41
- PDE1C (phosphodiesterase 1C): biochemical pActivity 6.41
